# NHLH2 (nescient helix-loop-helix 2)

Organism: Homo sapiens
Source: ChEA3, Enrichr query co-occurrence library
Content: the 300 genes that most often appear with the factor in gene lists submitted for enrichment analysis

Co-occurring genes (297):
NEUROD1, EBF3, CACNA1A, INSM1, LHX9, POU4F1, ZIC1, SLC17A6, LPAR1, BHLHE22, EBF1, BCL11A, SLC6A2, ST18, NR2F2, TFAP2B, BCL11B, EBF2, LHFPL3, ONECUT2, PAX6, GAP43, STMN2, ELAVL4, ASCL1,
NFIB, DCX, PROX1, SHOX2, RUNX1T1, CHD6, NHLH1, SOX11, INA, NEUROG2, PXDN, PKMYT1, LHX2, NFIA, IRX2, NEFM, CXCR4, CNTN2, DACH1, POU3F1, IRX3, PTP4A3, ELAVL2, CDKN1C, PCDH8,
LHX1, ISL1, CADPS2, NRN1, HHAT, EPHA4, RELN, CBLN1, OTX2, AURKB, CDH19, NTNG2, NR2F1, EGR2, ZIC2, NEUROD2, POU3F2, PRDM8, NGFR, POU3F3, NCOA3, RPRM, LGALSL, PAX7, EN2,
LOXL2, HOOK1, FOS, BTG2, ELAVL3, KIT, CPLX2, TAC1, TRIM67, IRX1, ADCYAP1, NPPC, IRX5, SP8, NELL2, ESRRG, ZFHX4, CHRNA3, MEIS2, ZBTB16, GBX2, SOX2, PRDM16, FZD9, MAPT,
KIF26B, GATA3, NEFL, CADM1, MYT1L, METAP2, PLPPR3, CACNA1E, RTN1, CDKN1A, NFASC, OLFM1, GPM6A, DNER, LRATD1, GNG4, COL2A1, ATF3, NNAT, GRIK3, EPHA3, EGR1, CRMP1, CXXC1, DCC,
RGS16, BHLHE40, TFAP2A, GAD2, BMP7, NR4A2, MAFB, NRP1, NTRK2, PAX3, CRABP1, SMIM29, PLXNA2, SYT13, CAMTA1, DLEC1, SATB2, SNAP25, BDNF, CXCL12, SFRP1, NCAM1, GRIK5, PRMT8, ZIC4,
ZIC3, LGALS12, CHGA, TAGLN3, CELF3, SPOCK1, TNC, ID4, CADPS, NRXN1, EMX2, AFF3, LMO3, HOOK2, MEIS1, OSER1, LHX5, PLAGL1, NPAS3, HES5, CYP26B1, SYT2, EPHA5, CUX2, DUSP4,
SYT4, UNC5B, NRCAM, WNT4, IGSF21, PTPRN2, FOXP2, DPYSL2, CAMK2N1, PDGFRA, ZFHX3, SALL1, DMRTA2, SRRM4, SHISA2, TGFB2, TCF7L2, KIF5C, RAB3C, FEZF2, RBFOX1, GFRA1, UNCX, ROBO2, SLIT3,
MAP1B, IGFBP5, TUBB3, PRPH, TBR1, GAD1, PCDHA@, MYB, SERPINB8, SLC1A2, SOX1, TOX2, ST6GALNAC5, TINAGL1, NPTX2, NRG1, EN1, DPYSL5, LMO1, NRXN3, GRIA2, DISP3, SLIT2, EDNRB, DLL1,
DPYSL3, FAT4, SGCG, EOMES, EFNA5, ERBB4, NCKAP5, NR4A3, ISLR2, ZIC5, SEZ6L, SCRT1, ZBTB18, SCG2, VAV3, FOXB1, FABP7, FST, PCDH17, OLIG2, PCSK2, SRGAP3, CAMK2B, DLX2, LPL,
PITX2, AJAP1, ID3, MSX1, CALB2, ADCY1, SCRT2, CDH8, CDH13, CELF5, HECW1, NOL4, NES, ILDR2, DPP6, OTX1, CELF2, CCN1, NMNAT2, JUN, ANK1, SOX9, SOX21, BARHL2, RGMA,
TMEM163, TSPAN18, SFRP2, PCDH7, SOX6, SPON1, MYCN, FGF12, CASZ1, FGFR2, CLSTN2, SOX3, NR2E1, RHBDL3, DDR2, FAM163A, ZEB2, EMX1, EPHB1, NPTX1, TAL1, AUTS2
